# JUN (part 2 of 4)

Organism: Homo sapiens
Source: Harmonizome dataset ENCODE Transcription Factor Targets
Set type: transcription factor
Association: target gene-transcription factor associations by binding of transcription factor near transcription start site of gene
Measurement: transcription factor DNA-binding by ChIP-seq

jun proto-oncogene. This gene is the putative transforming gene of avian sarcoma virus 17. It encodes a protein which is highly similar to the viral protein, and which interacts directly with specific target DNA sequences to regulate gene expression. This gene is intronless and is mapped to 1p32-p31, a chromosomal region involved in both translocations and deletions in human malignancies. [provided by RefSeq, Jul 2008] (NCBI Entrez Gene Database, 3725)

Genes, continued:
ESR2, ESRP1, ESRP2, ESRRA, ESS2, ESYT1, ESYT2, ESYT3, ETF1, ETFA, ETFDH, ETHE1, ETNK2, ETNPPL, ETS2, ETV2, ETV3, ETV4, ETV5, ETV6, EVA1C, EVI2A, EVI2B, EVI5, EVI5L,
EVL, EWSR1, EXD1, EXD2, EXD3, EXO1, EXO5, EXOC1, EXOC2, EXOC3L1, EXOC4, EXOC5, EXOC6, EXOC6B, EXOC8, EXOG, EXOSC10, EXOSC2, EXOSC4, EXOSC5, EXOSC6, EXOSC8, EXOSC9, EXT1, EYA3,
EZH1, EZH2, EZR, F11R, F12, F13B, F2, F2R, F2RL1, F2RL2, F2RL3, F3, F5, F9, FAAH, FABP4, FABP5P3, FADD, FADS1, FADS3, FAF1, FAF2, FAHD1, FAHD2A, FAIM,
FAIM2, FAM107A, FAM110A, FAM110C, FAM111A, FAM111B, FAM114A2, FAM117B, FAM120A, FAM120AOS, FAM120B, FAM124B, FAM131A, FAM133B, FAM135A, FAM13B, FAM13C, FAM149B1, FAM156A, FAM162A, FAM162B, FAM167A, FAM167A-AS1, FAM168B, FAM169A,
FAM171A2, FAM174A, FAM174C, FAM177A1, FAM184A, FAM185A, FAM186A, FAM193B, FAM20A, FAM20B, FAM216A, FAM217B, FAM219A, FAM219B, FAM220A, FAM222A, FAM222B, FAM227B, FAM234A, FAM241B, FAM24B, FAM24B-CUZD1, FAM32A, FAM3A, FAM3C,
FAM47E, FAM50B, FAM53B, FAM53C, FAM76A, FAM76B, FAM78A, FAM78B, FAM81A, FAM86DP, FAM86EP, FAM86HP, FAM89A, FAM8A1, FAM91A1, FAN1, FANCA, FANCC, FANCD2, FANCE, FANCF, FANCG, FANCI, FANCL, FANCM,
FANK1, FAP, FAR1, FARP1, FARP2, FARS2, FAS, FAS-AS1, FASN, FASTKD1, FASTKD4, FASTKD5, FAT1, FAT4, FAU, FAXDC2, FBF1, FBH1, FBL, FBLIM1, FBLN2, FBLN5, FBN3, FBP1, FBXL12,
FBXL14, FBXL17, FBXL18, FBXL19, FBXL19-AS1, FBXL20, FBXL3, FBXL4, FBXL6, FBXL8, FBXL9P, FBXO11, FBXO15, FBXO16, FBXO17, FBXO2, FBXO21, FBXO22, FBXO25, FBXO28, FBXO3, FBXO30, FBXO31, FBXO32, FBXO33,
FBXO34, FBXO38, FBXO4, FBXO40, FBXO42, FBXO44, FBXO45, FBXO46, FBXO48, FBXO5, FBXO6, FBXO7, FBXO8, FBXW11, FBXW2, FBXW4, FBXW5, FBXW7, FBXW8, FBXW9, FCGR2A, FCGR2B, FCHO2, FCHSD2, FCRL5,
FCRLA, FCRLB, FCSK, FDFT1, FDPS, FDX2, FDXACB1, FDXR, FECH, FEM1A, FEM1B, FEM1C, FEN1, FER, FERMT3, FERRY3, FETUB, FEZ1, FGB, FGD3, FGD6, FGF1, FGF11, FGF12, FGF14-IT1,
FGF18, FGF19, FGF2, FGF20, FGF21, FGF9, FGFBP3, FGFR1, FGFR1OP2, FGFR4, FGG, FGGY, FGL1, FH, FHIP1A, FHIP1B, FHIP2B, FHOD1, FIBCD1, FIBP, FICD, FIG4, FIGN, FIGNL1, FIMP1,
FIRRM, FIS1, FITM2, FIZ1, FKBP10, FKBP14, FKBP15, FKBP1A, FKBP1A-SDCBP2, FKBP2, FKBP3, FKBP4, FKBP5, FKBP7, FKBPL, FLACC1, FLAD1, FLCN, FLI1, FLII, FLJ13224, FLJ25758, FLJ30679, FLJ33534, FLJ36000,
FLJ42351, FLJ44511, FLJ45079, FLNC, FLRT3, FLT3LG, FLVCR1, FLVCR1-DT, FLVCR2, FLYWCH1, FLYWCH2, FMC1, FMNL2, FMNL3, FMO4, FN1, FN3K, FN3KRP, FNBP1, FNBP1L, FNBP4, FNDC3A, FNDC3B, FNDC4, FNDC7,
FNDC8, FNIP1, FNTB, FOS, FOSB, FOSL1, FOSL2, FOXA1, FOXA2, FOXA3, FOXB2, FOXD2, FOXD3, FOXF1, FOXJ3, FOXK1, FOXK2, FOXL2, FOXL2NB, FOXM1, FOXN2, FOXO3, FOXP1, FOXP4, FOXQ1,
FOXRED1, FOXRED2, FPGS, FPGT, FPGT-TNNI3K, FPR3, FRA10AC1, FRAS1, FRAT1, FRAT2, FREM1, FRG1, FRG1BP, FRMD5, FRMD6-AS1, FRMD8, FRRS1, FRRS1L, FRS2, FRS3, FRZB, FSAF1, FSCN1, FSD1L, FSD2,
FSIP1, FSIP2, FSTL1, FSTL4, FTH1, FTL, FTSJ1, FTSJ3, FTX, FUBP1, FUCA1, FUCA2, FUNDC2, FURIN, FUS, FUT1, FUT2, FUT2BP, FUT5, FUT8, FXN, FXR1, FXYD2, FXYD3, FXYD4,
FXYD5, FYB1, FYCO1, FYRD1, FYTTD1, FZD1, FZD3, FZD4, FZD5, FZD9, FZR1, G0S2, G2E3, G3BP1, G3BP2, G6PC3, G6PD, GAA, GAB1, GAB2, GAB3, GABARAP, GABARAPL1, GABARAPL2, GABPA,
GABPB1, GABPB1-IT1, GABPB2, GABRA5, GABRB1, GADD45A, GADD45B, GADD45G, GADD45GIP1, GAK, GAL3ST4, GALC, GALE, GALK1, GALK2, GALM, GALNS, GALNT1, GALNT10, GALNT11, GALNT13, GALNT2, GALNT4, GALNT5, GALNT6,
GALNT7, GALNT9, GALP, GALR1, GAN, GANAB, GANC, GAP43, GAPDH, GAPVD1, GAR1, GAREM1, GARIN1A, GARIN1B, GARIN2, GARIN5A, GARS1, GART, GAS2L1, GAS5, GATA3, GATA4, GATAD1, GATAD2B, GATB,
GATC, GATD1, GATM, GBA1, GBA1LP, GBE1, GBF1, GBP2, GBP3, GBP7, GCA, GCAT, GCC1, GCC2, GCDH, GCFC2, GCH1, GCHFR, GCLC, GCLM, GCM1, GCNT1, GCNT3, GDAP1, GDAP1L1,
GDAP2, GDE1, GDF15, GDF3, GDF9, GDI2, GDNF, GDPD1, GDPD3, GDPD5, GDPGP1, GEM, GEMIN2, GEMIN4, GEMIN5, GEMIN6, GEMIN7, GEMIN8, GEMIN8P4, GEN1, GET4, GFER, GFI1, GFI1B, GFM1,
GFM2, GFOD1, GFPT1, GFPT2, GFRAL, GFUS, GGA1, GGA3, GGACT, GGCX, GGH, GGNBP2, GGPS1, GGT1, GGT7, GH1, GHITM, GHR, GHRH, GHSR, GID4, GID8, GIGYF2, GIMAP5, GIMAP7,
GIMAP8, GIN1, GINS1, GINS2, GINS3, GINS4, GIPR, GIT1, GIT2, GJB4, GJD3, GJD4, GK, GLA, GLB1, GLB1L, GLB1L2, GLCE, GLG1, GLI1, GLI4, GLIPR1, GLIPR1L2, GLIPR2, GLIS2,
GLMN, GLO1, GLOD4, GLRA3, GLRX, GLRX2, GLS, GLS2, GLT6D1, GLT8D1, GLTPD2, GLUD1, GLUD2, GLUL, GLYCTK, GLYR1, GM2A, GMCL1, GMCL2, GMDS, GMEB1, GMEB2, GMFB, GMNN, GMPPA,
GMPPB, GMPR, GMPR2, GMPS, GNA12, GNA13, GNAI1, GNAI2, GNAO1, GNAQ, GNAS-AS1, GNB1, GNB1L, GNB4, GNG2, GNG3, GNG5, GNG8, GNGT2, GNL2, GNL3, GNPAT, GNPDA1, GNPDA2, GNPNAT1,
GNPTAB, GNPTG, GNRH1, GNRHR2, GNS, GOLGA1, GOLGA2, GOLGA3, GOLGA4, GOLGA5, GOLGB1, GOLIM4, GOLM2, GOLPH3, GOLPH3L, GOLT1B, GON4L, GON7, GORASP1, GORASP2, GOT1, GOT2, GP1BB, GP6, GPAA1,
GPALPP1, GPAM, GPAT3, GPAT4, GPATCH1, GPATCH11, GPATCH2, GPATCH2L, GPATCH3, GPATCH4, GPATCH8, GPBP1, GPBP1L1, GPC1, GPC6, GPCPD1, GPD1L, GPER1, GPHRB, GPKOW, GPM6A, GPM6B, GPN1, GPN3, GPR107,
GPR108, GPR132, GPR137, GPR137C, GPR150, GPR153, GPR162, GPR171, GPR174, GPR176, GPR18, GPR180, GPR183, GPR20, GPR21, GPR3, GPR35, GPR37L1, GPR6, GPR62, GPR63, GPR65, GPR68, GPR78, GPR85,
GPR87, GPRASP1, GPRC5C, GPRIN2, GPS1, GPS2, GPSM1, GPSM2, GPT2, GPX1, GPX3, GPX4, GPX7, GPX8, GRAMD1C, GRAP, GRB10, GRB7, GREB1, GRHL2, GRIK2, GRIN2A, GRIN3B, GRINA, GRIPAP1,
GRK1, GRK2, GRK4, GRK6, GRM6, GRN, GRPEL2, GRSF1, GRXCR1, GSAP, GSDMD, GSE1, GSK3A, GSK3B, GSN, GSPT1, GSPT2, GSR, GSS, GSTA4, GSTCD, GSTK1, GSTM3, GSTM4, GSTO1,
GSTO2, GSTP1, GSTZ1, GSX1, GTF2A1, GTF2A2, GTF2B, GTF2E2, GTF2F1, GTF2H1, GTF2H3, GTF2H4, GTF2I, GTF2IRD1, GTF2IRD2, GTF2IRD2B, GTF3A, GTF3C1, GTF3C2, GTF3C3, GTF3C4, GTF3C5, GTF3C6, GTPBP1, GTPBP10,
GTPBP2, GTPBP3, GTPBP4, GTPBP8, GTSF1, GTSF1L, GUCD1, GUCY1A2, GUF1, GUK1, GULP1, GUSB, GUSBP1, GUSBP11, GUSBP2, GXYLT1, GYG1, GYPB, GYPC, GYPE, GYS1, H1-0, H1-1, H1-10, H1-10-AS1,
H1-2, H1-3, H1-4, H1-6, H1-8, H2AC11, H2AC12, H2AC13, H2AC14, H2AC15, H2AC16, H2AC17, H2AC19, H2AC20, H2AC21, H2AC25, H2AC4, H2AC6, H2AC7, H2AC8, H2AJ, H2AZ2, H2BC11, H2BC12, H2BC13,
H2BC14, H2BC15, H2BC17, H2BC18, H2BC21, H2BC26, H2BC4, H2BC5, H2BC7, H2BC8, H2BC9, H3-3A, H3-3B, H3C1, H3C10, H3C13, H3C2, H3C3, H3C4, H3C7, H3P6, H4C1, H4C11, H4C12, H4C14,
H4C16, H4C2, H4C3, H4C4, H4C5, H4C8, H4C9, H6PD, HAAO, HACD1, HACD2, HACL1, HACL2, HADH, HADHA, HADHB, HAGH, HAGHL, HAL, HAND1, HAPLN3, HAPSTR1, HARBI1, HARS1, HARS2,
HAS2, HAS3, HASPIN, HAT1, HAUS2, HAUS4, HAUS5, HAUS6, HAUS7, HAUS8, HAVCR1, HAX1, HBBP1, HBE1, HBEGF, HBG1, HBP1, HBQ1, HBS1L, HCAR3, HCCS, HCFC1, HCFC1R1, HCFC2, HCG11,
HCG25, HCN3, HCN4, HCRT, HDAC1, HDAC10, HDAC11, HDAC2, HDAC4, HDAC5, HDAC6, HDAC7, HDAC8, HDDC2, HDDC3, HDGF, HDGFL2, HDHD2, HDHD5-AS1, HDIP1, HDLBP, HEATR1, HEATR3, HEATR5A, HEATR5B,
HEBP2, HECA, HECTD1, HECTD2, HECTD3, HEG1, HELLS, HELQ, HELZ, HELZ2, HEMGN, HEMK1, HEMK2, HENMT1, HEPACAM2, HEPH, HERC1, HERC3, HERC4, HERC6, HERPUD1, HERPUD2, HES1, HES3, HES4,
HES6, HES7, HESX1, HEXB, HEXD, HEXIM1, HEXIM2, HEY2, HFE, HGD, HGS, HGSNAT, HHEX, HHIPL1, HIBADH, HIC1, HIF1A, HIF1A-AS2, HIGD1A, HIGD2A, HIGD2B, HIKESHI, HILPDA, HINT1, HINT2,
HINT3, HIP1, HIP1R, HIPK1, HIRA, HIRIP3, HIVEP1, HIVEP2, HIVEP3, HJURP, HJV, HK1, HK2, HKDC1, HLA-A, HLA-DMB, HLA-DQA1, HLA-DQB1, HLA-DRB5, HLA-E, HLA-G, HLCS, HLF, HLTF, HM13,
HMBOX1, HMBS, HMCN1, HMG20A, HMGA1, HMGB1, HMGB2, HMGCL, HMGCR, HMGCS1, HMGN1, HMGN2, HMGN4, HMGXB3, HMGXB4, HMHB1, HMMR, HMOX2, HMSD, HMX3, HNMT, HNRNPA0, HNRNPA1, HNRNPA1L2, HNRNPA1P10,
HNRNPA2B1, HNRNPA3, HNRNPAB, HNRNPD, HNRNPDL, HNRNPF, HNRNPH1, HNRNPH2, HNRNPH3, HNRNPL, HNRNPLL, HNRNPR, HNRNPU, HNRNPUL1, HOMER1, HOOK2, HOOK3, HORMAD2, HOXA10, HOXA10-HOXA9, HOXB2, HOXB7, HOXB8, HOXB9, HOXC10,
HOXC13, HOXC9, HOXD11, HP1BP3, HPCA, HPCAL1, HPCAL4, HPD, HPDL, HPF1, HPGD, HPGDS, HPN, HPS1, HPS3, HPS4, HPS5, HPS6, HRCT1, HRH1, HROB, HS1BP3, HS2ST1, HS3ST1, HS3ST3A1,
HS3ST3B1, HSBP1, HSCB, HSD11B1L, HSD17B1, HSD17B10, HSD17B11, HSD17B14, HSD17B4, HSD3B7, HSDL1, HSDL2, HSF1, HSF2BP, HSF4, HSFY1P1, HSP90AB1, HSP90B1, HSPA13, HSPA14, HSPA1L, HSPA4, HSPA4L, HSPA5, HSPA6,
HSPA8, HSPA9, HSPB1, HSPB3, HSPB8, HSPBAP1, HSPBP1, HSPD1, HSPE1, HSPE1-MOB4, HSPH1, HTATIP2, HTR1B, HTR1E, HTR2C, HTR3B, HTR3C, HTR3E, HTR5A, HTR7, HTRA2, HTRA4, HTT, HTT-AS, HULC,
HUNK, HUS1, HUS1B, HYAL2, HYAL3, HYCC2, HYKK, HYLS1, HYMAI, HYOU1, IARS1, IARS2, IBA57, IBTK, ICA1, ICA1L, ICAM1, ICAM4, ICAM5, ICE1, ICE2, ICMT, ID1, ID2B, ID3,
IDH1, IDH2, IDH3A, IDH3G, IDNK, IDS, IER2, IER3, IER5, IER5L, IFI16, IFI27L1, IFI30, IFI44, IFI6, IFIH1, IFIT1, IFIT3, IFITM1, IFITM2, IFNA4, IFNAR1, IFNAR2, IFNGR1, IFNLR1,
IFRD1, IFRD2, IFT122, IFT140, IFT172, IFT20, IFT38, IFT43, IFT46, IFT52, IFT56, IFT57, IFT70B, IFT74, IFT80, IFT81, IFTAP, IGDCC4, IGF1, IGF1R, IGF2-AS, IGF2BP1, IGF2BP3, IGF2R, IGFBP1,
IGFBP2, IGFBP4, IGFBP5, IGFBP6, IGFL4, IGFLR1, IGFN1, IGHMBP2, IGSF23, IGSF3, IGSF8, IGSF9, IGSF9B, IHH, IK, IKBIP, IKBKB, IKBKE, IKBKG, IKZF4, IKZF5, IL10, IL10RA, IL11, IL12A,
IL12B, IL13, IL13RA1, IL13RA2, IL15, IL15RA, IL17RB, IL17RD, IL17RE, IL18, IL18RAP, IL1A, IL1RAP, IL2, IL21, IL21R, IL22RA2, IL23A, IL24, IL27, IL27RA, IL2RA, IL2RG, IL31RA, IL32,
IL36A, IL4, IL40, IL4I1, IL4R, IL5RA, IL6, IL6R, IL6ST, IL7R, ILF2, ILF3, ILK, ILRUN, IMMP1L, IMMP2L, IMP4, IMPACT, IMPDH1, IMPDH2, IMPG2, INAFM1, INAVA, INCA1, INCENP,
INF2, ING2, ING3, ING4, ING5, INHA, INHBE, INIP, INKA1, INKA2, INO80, INO80B, INO80B-WBP1, INO80C, INO80D, INO80E, INPP4A, INPP4B, INPP5A, INPP5B, INPP5D, INPP5J, INPP5K, INPPL1, INSIG1,
INSIG2, INSM2, INSR, INSYN2B, INTS1, INTS10, INTS11, INTS12, INTS13, INTS14, INTS15, INTS3, INTS4, INTS5, INTS6L, INTS7, INTS8, INTS9, INTU, INVS, IP6K1, IPMK, IPO13, IPO4, IPO7,
IPO8, IPO9, IPPK, IQCB1, IQCC, IQCE, IQCH, IQCK, IQCN, IQGAP2, IQGAP3, IQSEC1, IQUB, IRAG1-AS1, IRAG2, IRAK1, IRAK2, IRAK4, IRF1, IRF2BP1, IRF2BP2, IRF2BPL, IRF4, IRF7, IRF9,
IRGM, IRGQ, IRS2, IRX2, IRX2-DT, IRX4, IRX5, IRX6, ISCA1, ISCA2, ISCU, ISG15, ISG20, ISG20L2, ISL1, ISL2, ISLR2, ISOC1, ISOC2, IST1, ISY1, ISY1-RAB43, ITFG1, ITFG2, ITGA2,
ITGA4, ITGA5, ITGA7, ITGA9, ITGAV, ITGAX, ITGB1, ITGB1BP1, ITGB3, ITGB8, ITIH4, ITM2B, ITPKA, ITPKC, ITPR1, ITPRID2, ITPRIPL1, ITSN1, IVNS1ABP, IWS1, IZUMO1, IZUMO4, JADE1, JADE2, JAG1,
JAG2, JAGN1, JAK1, JAK2, JAKMIP2, JAM2, JARID2, JAZF1, JKAMP, JMJD1C, JMJD4, JMJD6, JMJD8, JMY, JOSD1, JOSD2, JPH2, JPT1, JPX, JRK, JRKL, JUN, JUNB, JUND, JUP,
KANSL1L, KANSL3, KAT2B, KAT5, KAT6A, KAT8, KATNA1, KATNB1, KATNBL1, KATNIP, KAZALD1, KAZN, KBTBD11, KBTBD2, KBTBD3, KBTBD4, KBTBD6, KBTBD7, KBTBD8, KCNA2, KCNA7, KCNAB2, KCNE1, KCNH1, KCNH2,
KCNH4, KCNH6, KCNH8, KCNJ16, KCNJ3, KCNJ4, KCNJ6, KCNK10, KCNK12, KCNK5, KCNK7, KCNMB3, KCNN2, KCNN3, KCNQ1DN, KCNQ1OT1, KCNT1, KCNT2, KCTD10, KCTD11, KCTD12, KCTD13, KCTD14, KCTD16, KCTD18,
KCTD2, KCTD20, KCTD21, KCTD3, KCTD5, KCTD6, KCTD7, KCTD8, KCTD9, KDELR2, KDELR3, KDF1, KDM1A, KDM2B, KDM3A, KDM3B, KDM4B, KDM4C, KDM4D, KDM5A, KDM5B, KDM5C, KDM6A, KDM6B, KDM7A,
KDR, KDSR, KEAP1, KEL, KGD4, KHDC1L, KHDC4, KHDRBS1, KHDRBS3, KHK, KHSRP, KIAA0232, KIAA0319L, KIAA0513, KIAA0586, KIAA1143, KIAA1191, KIAA1217, KIAA1328, KIAA1549, KIAA1586, KIAA2013, KICS2, KIDINS220, KIF11,
KIF13B, KIF14, KIF15, KIF16B, KIF18A, KIF18B, KIF1A, KIF1B, KIF1C, KIF20A, KIF20B, KIF21A, KIF21B, KIF22, KIF23, KIF24, KIF26B, KIF27, KIF2A, KIF2C, KIF3A, KIF3B, KIF3C, KIF4A, KIF5B,
KIF5C, KIF9, KIFC1, KIFC2, KIFC3, KIN, KIR3DL3, KIRREL2, KISS1R, KITLG, KL, KLC1, KLC2, KLC4, KLF1, KLF10, KLF11, KLF12, KLF13, KLF15, KLF16, KLF4, KLF6, KLF7, KLF9,
KLHDC10, KLHDC3, KLHDC4, KLHDC7A, KLHDC8B, KLHDC9, KLHL1, KLHL11, KLHL12, KLHL15, KLHL17, KLHL18, KLHL2, KLHL20, KLHL21, KLHL22, KLHL23, KLHL24, KLHL27, KLHL3, KLHL4, KLHL40, KLHL41, KLHL42, KLHL5,
KLHL6, KLHL7, KLHL8, KLK1, KLK5, KLK8, KLKP1, KLLN, KLRB1, KLRC3, KLRC4, KLRC4-KLRK1, KLRG1, KLRG2, KMT2A, KMT2C, KMT2D, KMT2E, KMT5A, KMT5B, KMT5C, KNDC1, KNL1, KNOP1, KNSTRN,
KNTC1, KPNA2, KPNA3, KPNA4, KPNA5, KPNA6, KPNA7, KPNB1, KPTN, KRAS, KRCC1, KREMEN1, KRI1, KRIT1, KRR1, KRT10-AS1, KRT17, KRT18, KRT19, KRT28, KRT36, KRT42P, KRT5, KRT79, KRT8,
KRT80, KRTAP10-5, KRTAP10-6, KRTAP19-5, KRTAP2-4, KRTAP3-1, KRTAP3-2, KRTAP5-3, KRTCAP2, KTN1, KTN1-AS1, KXD1, KYAT1, KYAT3, L3HYPDH, L3MBTL3, LACC1, LACTB2, LAGE3, LAIR2, LAMA5, LAMB2, LAMB3, LAMC1, LAMP1,
LAMTOR1, LAMTOR2, LAMTOR4, LAMTOR5, LANCL1, LANCL2, LAP3, LAPTM4A, LAPTM4B, LAPTM5, LARGE1, LARGE2, LARP1B, LARP4, LARP7, LARS1, LARS2, LAS1L, LASP1, LAT2, LATS1, LATS2, LBH, LBR, LBX2,
LCA5, LCA5L, LCE3D, LCK, LCLAT1, LCMT1, LCN12, LCORL, LDAF1, LDAH, LDHA, LDHAL6A, LDHB, LDLR, LDLRAD1, LDLRAD3, LEKR1, LEMD2, LEMD3, LENG8, LENG9, LEPR, LEPROT, LEPROTL1, LETM1,
LETM2, LETMD1, LGALS1, LGALS12, LGALS3, LGALS8, LGALS8-AS1, LGALS9, LGALSL, LGI3, LGR5, LHX1, LHX3, LHX6, LIAS, LIAT1, LIG1, LIG3, LIG4, LILRA2, LIMD1, LIME1, LIMK1, LIMS1, LIN28A,
LIN28B, LIN54, LIN7C, LIN9, LINC00102, LINC00111, LINC00114, LINC00115, LINC00161, LINC00173, LINC00200, LINC00221, LINC00222, LINC00235, LINC00239, LINC00240, LINC00242, LINC00261, LINC00265, LINC00273, LINC00299, LINC00304, LINC00312, LINC00313, LINC00336,
LINC00339, LINC00410, LINC00460, LINC00466, LINC00469, LINC00472, LINC00475, LINC00518, LINC00525, LINC00526, LINC00574, LINC00612, LINC00652, LINC00862, LINC01011, LINC01465, LINC01546, LINC01547, LINC01555, LINC01559, LINC01600, LINC01618, LINC01621, LINC01816, LINC01963,
LINC02716, LINC02817, LINC02870, LINC02872, LINC02897, LINC02915, LINC03040, LINC03042, LINGO1, LINS1, LIPT1, LIPT2, LITAF, LIX1L, LLGL2, LLPH, LMAN2, LMBR1, LMBRD1, LMBRD2, LMCD1, LMF1, LMF2, LMNA, LMNB1,
LMNB2, LMNTD2, LMO2, LMOD3, LMTK2, LNPEP, LNPK, LNX1, LNX2, LOC100126784, LOC100128076, LOC100128164, LOC100128176, LOC100128239, LOC100128288, LOC100128531, LOC100128682, LOC100129046, LOC100129083, LOC100129148, LOC100129917, LOC100129931, LOC100130238, LOC100130417, LOC100130452,
LOC100130880, LOC100130950, LOC100130987, LOC100131496, LOC100131564, LOC100132111, LOC100132146, LOC100132352, LOC100132356, LOC100133091, LOC100133315, LOC100134868, LOC100190940, LOC100268168, LOC100270746, LOC100270804, LOC100271832, LOC100286922, LOC100287015, LOC100287036, LOC100287042, LOC100287632, LOC100287944, LOC100288069, LOC100288181,
LOC100288748, LOC100288842, LOC100288911, LOC100289230, LOC100289361, LOC100289473, LOC100289511, LOC100289561, LOC100294362, LOC100379224, LOC100422737, LOC100499194, LOC100499484, LOC100499489, LOC100505549, LOC100505622, LOC100505782, LOC100505795, LOC100506023, LOC100506071, LOC100506083, LOC100506085, LOC100506178, LOC100506314, LOC100506368,
LOC100506469, LOC100506472, LOC100506746, LOC100506801, LOC100506844, LOC100507053, LOC100507156, LOC100507194, LOC100507250, LOC100507346, LOC100507373, LOC100507377, LOC100507424, LOC100507462, LOC100507501, LOC100507557, LOC100507564, LOC100507634, LOC100630918, LOC100630923, LOC145783, LOC146481, LOC148413, LOC148696, LOC150776,
LOC151174, LOC152225, LOC153684, LOC154761, LOC154872, LOC283194, LOC283335, LOC283693, LOC283731, LOC283856, LOC283922, LOC284009, LOC284023, LOC284648, LOC284788, LOC284837, LOC285740, LOC285819, LOC285847, LOC286059, LOC286190, LOC286367, LOC339529, LOC339803, LOC339874,
LOC344967, LOC389247, LOC391322, LOC399715, LOC399815, LOC400548, LOC401052, LOC401463, LOC440028, LOC440600, LOC441204, LOC441242, LOC441601, LOC554206, LOC642236, LOC642361, LOC643339, LOC643387, LOC643733, LOC643770, LOC643923, LOC644656, LOC644961, LOC645434, LOC645513,
LOC645752, LOC645949, LOC646626, LOC646999, LOC647323, LOC648691, LOC652276, LOC653486, LOC653653, LOC727710, LOC728084, LOC728175, LOC728613, LOC728739, LOC728743, LOC729506, LOC729950, LOC729970, LOC730102, LOC730668, LOC731424, LOC81691, LOC93622, LOH12CR2, LONP1,
LONRF1, LONRF3, LOX, LOXL3, LPAL2, LPAR2, LPAR6, LPCAT1, LPCAT3, LPIN1, LPIN2, LPIN3, LPP, LPP-AS2, LPXN, LRATD2, LRBA, LRCH1, LRCH3, LRFN2, LRFN4, LRFN5, LRG1, LRIF1, LRIG1,
LRIG2, LRP1, LRP10, LRP12, LRP6, LRP8, LRPPRC, LRR1, LRRC1, LRRC10B, LRRC14, LRRC23, LRRC26, LRRC27, LRRC31, LRRC34, LRRC37A3, LRRC3C, LRRC40, LRRC41, LRRC46, LRRC47, LRRC57, LRRC58, LRRC59,
LRRC61, LRRC70, LRRC71, LRRC8A, LRRC8B, LRRC8E, LRRCC1, LRRFIP2, LRRIQ3, LRRK2, LRRN3, LRRN4, LRRN4CL, LRRTM1, LRRTM2, LRSAM1, LRTM1, LRTOMT, LRWD1, LSG1, LSM1, LSM10, LSM11, LSM12, LSM14A,
LSM3, LSM4, LSM5, LSM7, LSMEM1, LSP1, LSR, LTA4H, LTAP1, LTB, LTBP1, LTBP2, LTBP3, LTBP4, LTC4S, LTK, LTN1, LTO1, LTV1, LUC7L, LUC7L2, LUC7L3, LURAP1L, LUZP1, LUZP2,
LUZP6, LY6G6C, LY6K, LY6S-AS1, LY75, LY75-CD302, LY96, LYAR, LYG2, LYPD1, LYPD6B, LYPLA1, LYPLA2, LYRM1, LYRM2, LYRM4, LYRM7, LYRM9, LYSMD1, LYSMD3, LYST, LYVE1, LYZL1, LYZL6, LZIC,
LZTFL1, LZTR1, LZTS2, LZTS3, M6PR, MAB21L3, MAB21L4, MACC1, MACIR, MACO1, MACROD1, MACROD2-AS1, MACROH2A2, MAD2L1, MAD2L1BP, MAD2L2, MADD, MAF1, MAFA, MAFF, MAFG, MAFG-AS1, MAGEA12, MAGEA8, MAGEB10,
MAGEB2, MAGEE1, MAGI1, MAGI2, MAGI3, MAGIX, MAGOH, MAGOHB, MAGT1, MAIP1, MAK, MAL2, MALAT1, MALT1, MAMDC2, MAML1, MAML2, MAML3, MAMSTR, MAN1A1, MAN1A2, MAN1B1, MAN2A1, MAN2C1, MANF,
MANSC1, MAOA, MAP10, MAP1B, MAP1LC3B, MAP1LC3B2, MAP1LC3C, MAP1S, MAP2K1, MAP2K2, MAP2K5, MAP2K7, MAP3K1, MAP3K10, MAP3K11, MAP3K12, MAP3K13, MAP3K19, MAP3K4, MAP3K5, MAP3K6, MAP3K8, MAP4, MAP4K1, MAP4K2,
MAP4K3, MAP4K4, MAP4K5, MAP7, MAP7D1, MAP9, MAPK1, MAPK13, MAPK14, MAPK1IP1L, MAPK3, MAPK4, MAPK6, MAPK7, MAPK8IP1, MAPK8IP3, MAPK9, MAPKAPK3, MAPKAPK5, MAPKAPK5-AS1, MAPKBP1, MAPRE1, MAPRE2, MAPRE3, MAPT,
MARCHF1, MARCHF11, MARCHF2, MARCHF3, MARCHF4, MARCHF5, MARCHF6, MARCHF7, MARCHF8, MARCHF9, MARCKS, MARF1, MARK1, MARK2P9, MARS1, MARS2, MASP2, MAST1, MAST2, MASTL, MAT2A, MATCAP1, MATCAP2, MATR3, MAU2,
MAX, MAZ, MBD1, MBD3, MBD4, MBD5, MBD6, MBIP, MBL2, MBLAC1, MBLAC2, MBNL1, MBNL2, MBOAT1, MBOAT2, MBOAT7, MBTD1, MBTPS1, MBTPS2, MC5R, MCAM, MCAT, MCC, MCCC1, MCCC2,
MCEE, MCF2L, MCF2L-AS1, MCF2L2, MCIDAS, MCL1, MCM10, MCM2, MCM3, MCM3AP, MCM4, MCM6, MCM7, MCM8, MCMBP, MCOLN1, MCOLN3, MCPH1, MCRIP1, MCRIP2, MCRS1, MCTS1, MCTS2, MCUR1, MDC1,
MDFI, MDH1, MDH2, MDK, MDM2, MDM4, MDN1, MDP1, ME2, MEA1, MEAF6, MEAK7, MECP2, MECR, MED10, MED11, MED12L, MED13, MED13L, MED14, MED15, MED16, MED17, MED18, MED20,
MED23, MED24, MED27, MED28, MED29, MED30, MED31, MED4, MED6, MEF2A, MEF2B, MEF2D, MEGF8, MEGF9, MEIG1, MEIOB, MEIS1, MEIS2, MELTF, MELTF-AS1, MEMO1, MEN1, MEPCE, MESD, MESP1,
MESP2, MEST, MET, METAP1, METAP1D, METAP2, METTL1, METTL13, METTL14, METTL15, METTL16, METTL18, METTL21A, METTL23, METTL25, METTL25B, METTL26, METTL2A, METTL2B, METTL3, METTL4, METTL5, METTL6, METTL8, METTL9,
MEX3A, MEX3B, MEX3C, MEX3D, MFAP3, MFAP3L, MFGE8, MFN2, MFSD1, MFSD11, MFSD12, MFSD2B, MFSD6, MFSD8, MGA, MGAT4A, MGAT4B, MGAT4C, MGC12916, MGC27382, MGC45800, MGC72080, MGME1, MGMT, MGRN1,
MGST2, MGST3, MIA, MIA-RAB4B, MIA2, MIA3, MIAT, MIB1, MICAL2, MICALL1, MICALL2, MICOS10, MICOS10-NBL1, MICOS13, MID1IP1, MID2, MIDEAS, MIDN, MIEF1, MIEF2, MIEN1, MIER1, MIER2, MIF, MIF4GD,
MIGA1, MIGA2, MIIP, MILR1, MIMS1, MIMS2, MINDY1, MINDY2, MINK1, MINPP1, MIPEP, MIR1-1, MIR101-1, MIR1181, MIR1185-1, MIR1205, MIR1206, MIR1207, MIR1208, MIR1224, MIR124-2, MIR1252, MIR1257, MIR125B2, MIR1260B,
MIR1282, MIR1284, MIR1288, MIR1289-2, MIR129-2, MIR1292, MIR1293, MIR1296, MIR1297, MIR1304, MIR1306, MIR1307, MIR130A, MIR130B, MIR132, MIR1324, MIR143, MIR144, MIR145, MIR1469, MIR1471, MIR148A, MIR148B, MIR153-1, MIR1538,
MIR1539, MIR154, MIR155, MIR155HG, MIR17, MIR17HG, MIR181A2HG, MIR181C, MIR181D, MIR183, MIR18A, MIR1908, MIR191, MIR1915, MIR1915HG, MIR194-1, MIR196A1, MIR1976, MIR19A, MIR19B1, MIR200C, MIR208A, MIR208B, MIR20A, MIR21,
MIR210, MIR210HG, MIR2110, MIR2116, MIR212, MIR215, MIR218-1, MIR22, MIR223, MIR2277, MIR22HG, MIR23A, MIR23AHG, MIR24-2, MIR26A2, MIR27A, MIR2861, MIR29A, MIR300, MIR301B, MIR302A, MIR302B, MIR302C, MIR302D, MIR30A,
MIR30B, MIR30D, MIR30E, MIR3115, MIR3122, MIR3134, MIR3142, MIR3143, MIR3148, MIR3153, MIR3165, MIR3175, MIR3178, MIR3184, MIR3188, MIR3189, MIR3190, MIR3191, MIR3193, MIR3197, MIR3198-2, MIR3199-1, MIR3199-2, MIR3200, MIR320A,
MIR320B1, MIR320B2, MIR3529, MIR3609, MIR3614, MIR3615, MIR3618, MIR3621, MIR3646, MIR3648-1, MIR3651, MIR3652, MIR3654, MIR3655, MIR3656, MIR3660, MIR3661, MIR3662, MIR3667HG, MIR367, MIR3680-1, MIR3684, MIR3685, MIR3687-1, MIR3688-1,
MIR3688-2, MIR3691, MIR3692, MIR376A1, MIR376A2, MIR376B, MIR376C, MIR377, MIR3909, MIR3912, MIR3913-1, MIR3913-2, MIR3917, MIR3925, MIR3926-1, MIR3926-2, MIR3936, MIR3936HG, MIR3939, MIR3945, MIR3960, MIR3973, MIR423, MIR425, MIR4257

Link: http://www.ncbi.nlm.nih.gov/gene/3725
